microRNA set: meiotic cohesin complex (GO:0030893)
Species: Homo sapiens
Database: miEAA, GO Annotations indirect mature

microRNAs (144):
- hsa-let-7a-2-3p
- hsa-let-7a-5p
- hsa-let-7b-5p
- hsa-let-7c-3p
- hsa-let-7c-5p
- hsa-let-7d-5p
- hsa-let-7e-5p
- hsa-let-7f-5p
- hsa-let-7g-3p
- hsa-let-7g-5p
- hsa-let-7i-5p
- hsa-miR-10a-3p
- hsa-miR-1266-5p
- hsa-miR-1271-3p
- hsa-miR-1272
- hsa-miR-1273h-5p
- hsa-miR-1322
- hsa-miR-1324
- hsa-miR-149-5p
- hsa-miR-1911-5p
- hsa-miR-193b-3p
- hsa-miR-196a-5p
- hsa-miR-202-3p
- hsa-miR-202-5p
- hsa-miR-21-5p
- hsa-miR-215-3p
- hsa-miR-2355-5p
- hsa-miR-27b-5p
- hsa-miR-302a-5p
- hsa-miR-30b-3p
- hsa-miR-30c-1-3p
- hsa-miR-30c-2-3p
- hsa-miR-3121-3p
- hsa-miR-3121-5p
- hsa-miR-3126-5p
- hsa-miR-3162-5p
- hsa-miR-3163
- hsa-miR-3189-5p
- hsa-miR-320a-3p
- hsa-miR-328-3p
- hsa-miR-339-5p
- hsa-miR-33b-3p
- hsa-miR-340-5p
- hsa-miR-342-5p
- hsa-miR-3613-5p
- hsa-miR-3662
- hsa-miR-3670
- hsa-miR-3671
- hsa-miR-3689a-3p
- hsa-miR-3689b-3p
- hsa-miR-3689c
- hsa-miR-371a-3p
- hsa-miR-371b-3p
- hsa-miR-382-5p
- hsa-miR-3934-3p
- hsa-miR-3943
- hsa-miR-423-3p
- hsa-miR-4267
- hsa-miR-4271
- hsa-miR-4278
- hsa-miR-4323
- hsa-miR-4425
- hsa-miR-4427
- hsa-miR-4458
- hsa-miR-4500
- hsa-miR-4502
- hsa-miR-4518
- hsa-miR-4524b-3p
- hsa-miR-4536-5p
- hsa-miR-4640-5p
- hsa-miR-4664-5p
- hsa-miR-4668-3p
- hsa-miR-4680-3p
- hsa-miR-4700-3p
- hsa-miR-4711-3p
- hsa-miR-4713-3p
- hsa-miR-4716-3p
- hsa-miR-4725-3p
- hsa-miR-4726-5p
- hsa-miR-4747-5p
- hsa-miR-4756-3p
- hsa-miR-4762-5p
- hsa-miR-4793-5p
- hsa-miR-4798-5p
- hsa-miR-483-3p
- hsa-miR-493-5p
- hsa-miR-5007-3p
- hsa-miR-511-3p
- hsa-miR-515-3p
- hsa-miR-5186
- hsa-miR-5187-3p
- hsa-miR-5196-3p
- hsa-miR-5196-5p
- hsa-miR-519e-3p
- hsa-miR-520a-5p
- hsa-miR-520d-5p
- hsa-miR-524-5p
- hsa-miR-525-5p
- hsa-miR-526b-5p
- hsa-miR-550a-3-5p
- hsa-miR-550a-5p
- hsa-miR-5586-5p
- hsa-miR-605-5p
- hsa-miR-6080
- hsa-miR-609
- hsa-miR-615-3p
- hsa-miR-625-5p
- hsa-miR-626
- hsa-miR-665
- hsa-miR-6731-5p
- hsa-miR-6732-5p
- hsa-miR-6757-5p
- hsa-miR-6769a-3p
- hsa-miR-6777-3p
- hsa-miR-6779-5p
- hsa-miR-6780a-5p
- hsa-miR-6780b-5p
- hsa-miR-6782-3p
- hsa-miR-6782-5p
- hsa-miR-6788-5p
- hsa-miR-6794-5p
- hsa-miR-6796-3p
- hsa-miR-6798-5p
- hsa-miR-6804-5p
- hsa-miR-6805-5p
- hsa-miR-6847-3p
- hsa-miR-6854-5p
- hsa-miR-6873-5p
- hsa-miR-6875-5p
- hsa-miR-6876-3p
- hsa-miR-6878-5p
- hsa-miR-6895-5p
- hsa-miR-744-5p
- hsa-miR-7844-5p
- hsa-miR-7845-5p
- hsa-miR-7975
- hsa-miR-8085
- hsa-miR-887-5p
- hsa-miR-92a-1-5p
- hsa-miR-92a-3p
- hsa-miR-93-3p
- hsa-miR-98-5p
- hsa-miR-99a-3p
- hsa-miR-99b-3p
